Set: Metastatic squamous neck cancer with occult primary
Species: Homo sapiens
Database: Enrichr library Rare Diseases AutoRIF Gene Lists
Set type: genes associated with a disease
Resource: https://amp.pharm.mssm.edu/geneshot/

Genes (24):
GAN, NODAL, EPCAM, RHO, CCND1, PREP, EGFR, LIF, KIT, VEGFC, LIPA, CD34, EGF, PALM, DSG3, SRI, NKX3-1, HP, CEACAM5, CDKN2A, ARC, FABP5, SLN, ADM
